GO term: proteasome regulatory particle, base subcomplex
Species: Caenorhabditis elegans
Database: Gene Ontology annotations
Description: The subcomplex of the proteasome regulatory particle that directly associates with the proteasome core complex.
Identifier: GO:0008540
Parent terms: is a protein-containing complex; part of proteasome regulatory particle
Aspect: cellular component
Evidence codes: IBA biological aspect of ancestor; ISS sequence or structural similarity

Genes annotated directly (2):
- psmd-9 (putative 26S proteasome non-ATPase regulatory subunit 9): colocalizes with, IBA
- rpt-4 (putative 26S proteasome regulatory subunit 10B): part of, IBA; ISS PMID:11559592

Genes annotated directly: part of, IBA (10):
rpn-1, C10G11.8, F56F11.4, rpn-2, rpt-3, rpt-2, rpt-5, rpn-10, rpt-1, rpt-6
